CIRH1A
Homo sapiens, Enrichr library BioPlex 2017

Set type: proteins that physically interact with the named protein or belong to its complex
Resource: http://bioplex.hms.harvard.edu/

Genes (11):
- ANKRD28 (ankyrin repeat domain 28)
- CNRIP1 (cannabinoid receptor interacting protein 1)
- GOLGA4 (golgin A4)
- HAVCR2 (hepatitis A virus cellular receptor 2)
- NECAB1 (N-terminal EF-hand calcium binding protein 1)
- NOL11 (nucleolar protein 11)
- NOL7 (nucleolar protein 7)
- UTP15 (UTP15 small subunit processome component)
- VASP (vasodilator stimulated phosphoprotein)
- WDR43 (WD repeat domain 43)
- WDR75 (WD repeat domain 75)
